Organism: Mus musculus
Source: Gene Ontology annotations
Aspect: biological process
Evidence codes: IGI genetic interaction; IMP mutant phenotype; ISO sequence orthology

Genes annotated directly (4):
- Sox8 (SRY (sex determining region Y)-box 8): involved in, IGI with Sox9 PMID:21212101
- Foxd1 (forkhead box D1): involved in, IMP PMID:15634693
- Sox9 (SRY (sex determining region Y)-box 9): involved in, IGI with Sox8 PMID:21212101
- Ednra (endothelin receptor type A): involved in, ISO

Further genes annotated to more specific terms (7):
- Agtr2 (angiotensin II receptor, type 2)
- Myc (Myc proto-oncogene, bHLH transcription factor)
- Nog (noggin)
- Pax2 (paired box 2)
- Ppp3ca (protein phosphatase 3, catalytic subunit, alpha isoform)
- Ret (ret proto-oncogene)
- Wnt4 (WNT family member 4)

GO term: positive regulation of kidney development
Any process that increases the rate, frequency or extent of kidney development. Kidney development is the process whose specific outcome is the progression of the kidney over time, from its formation to the mature structure. The kidney is an organ that filters the blood and excretes the end products of body metabolism in the form of urine.
Identifier: GO:0090184
Parent terms: is a positive regulation of developmental process; is a positive regulation of multicellular organismal process; is a regulation of kidney development
Regulates: positively regulates kidney development
Child terms with annotated genes: renal vesicle induction (3); positive regulation of metanephros development (3); positive regulation of metanephric cap mesenchymal cell proliferation (1); positive regulation of glomerulus development (5)
